# LINC02586

Organism: Homo sapiens
Source: Enrichr library lncHUB lncRNA Co-Expression
Set type: genes whose expression correlates most with the named gene across public RNA-seq samples
Resource: https://amp.pharm.mssm.edu/lnchub/

Genes (100):
ACAP1 ADA ARHGAP4 ARL6IP4 ATP6AP1L BEND5 C14orf93 C22orf31 C4orf50 CALML3 CAMK4 CARMIL2 CBFA2T3 CCDC3 CCL25 CD1A CD1B CD1C CD1E CD2 CD247 CD3D CD3E CD7 CD8B
CD8B2 CDKN2D CFAP20 CHGA CHRM4 CLEC1A COX7A1 DRD2 ELOVL4 FAM163A FAM240C FBXO2 FLT3LG FOXN1 GALNT9 GAS6 GMFG GP1BB GRAP GRAP2 H1-10 HIC1 IFI27L2 ISL1 IZUMO1R
KCNC4 KREMEN2 LAT LCK LTB LYSMD4 MEIG1 MTRFR NAT14 NDUFB8 NEURL2 NTF4 OR10R2 OXCT2 PAX1 PCBP3 PITHD1 PLTP PNMA8B PPP2R3B PRMT7 PRSS16 PSMB11 PTCRA PTPRCAP
PVRIG SCN4B SEPTIN1 SH2D1A SH2D7 SH3TC1 SIT1 SLC46A1 SLC46A2 SLCO5A1 SLIT3 SMPD3 SSBP3 TBATA TBC1D10C TCF7 TLE5 TMIGD2 TP73 TRAF2 TZMP1 UBASH3A USP20 ZAP70 ZFR2
